Organism: Homo sapiens
Source: CellMarker 2.0
Tissue: Fetal liver
Condition: normal

Marker genes (3):
- ITGA3 (integrin subunit alpha 3): experiment (PMID 32690901)
- ITGA4 (integrin subunit alpha 4): experiment (PMID 32690901)
- ITGA2 (integrin subunit alpha 2): experiment (PMID 32690901)

Cell type: Vascular endothelial cell, Fetal liver
Cell Ontology: CL:0002139
Papers: Comparative analysis of cell lineage differentiation during hepatogenesis in humans and mice at the single-cell transcriptome level. Cell research 2020 (PMID 32690901)
